Set: MP:0011186 abnormal visceral endoderm morphology
Species: Mus musculus
Database: Enrichr library MGI Mammalian Phenotype 2017
Set type: genes associated with a phenotype

Genes (44):
- Bptf (bromodomain PHD finger transcription factor)
- Mesd (mesoderm development LRP chaperone)
- Dab2 (disabled 2, mitogen-responsive phosphoprotein)
- Amot (angiomotin)
- Htt (huntingtin)
- CTSV
- Tsg101 (tumor susceptibility gene 101)
- Arc (activity regulated cytoskeletal-associated protein)
- Nr5a2 (nuclear receptor subfamily 5, group A, member 2)
- Gata6 (GATA binding protein 6)
- Pofut2 (protein O-fucosyltransferase 2)
- Cubn (cubilin)
- Adamts9 (ADAM metallopeptidase with thrombospondin type 1 motif 9)
- Hnf1b (HNF1 homeobox B)
- Zfr (zinc finger RNA binding protein)
- Smad2 (SMAD family member 2)
- Pikfyve (phosphoinositide kinase, FYVE type zinc finger containing)
- Dld (dihydrolipoamide dehydrogenase)
- Rab7 (RAB7, member RAS oncogene family)
- Dhx9 (DExH-box helicase 9)
- Itgb1 (integrin beta 1 (fibronectin receptor beta))
- Acvr1b (activin A receptor, type 1B)
- Smad4 (SMAD family member 4)
- Rybp (RING1 and YY1 binding protein)
- Pik3c3 (phosphatidylinositol 3-kinase catalytic subunit type 3)
- Acvr1 (activin A receptor, type 1)
- Enpp2 (ectonucleotide pyrophosphatase/phosphodiesterase 2)
- Txnrd1 (thioredoxin reductase 1)
- Fosl1 (fos-like antigen 1)
- Mapk1 (mitogen-activated protein kinase 1)
- Dad1 (defender against cell death 1)
- Bmpr1a (bone morphogenetic protein receptor, type 1A)
- Cripto (cripto, EGF-CFC family member)
- Arf4 (ARF GTPase 4)
- Cenpu (centromere protein U)
- Frs2 (fibroblast growth factor receptor substrate 2)
- Smad1 (SMAD family member 1)
- Nodal (nodal growth differentiation factor)
- Lamtor1 (late endosomal/lysosomal adaptor, MAPK and MTOR activator 1)
- Pknox1 (Pbx/knotted 1 homeobox)
- Nf2 (neurofibromin 2)
- Serpinb5 (serine (or cysteine) peptidase inhibitor, clade B, member 5)
- Lama1 (laminin, alpha 1)
- Myh9 (myosin, heavy polypeptide 9, non-muscle)
